GO term: release of sequestered calcium ion into cytosol by sarcoplasmic reticulum
Species: Xenopus tropicalis
Database: Gene Ontology annotations
Description: The process in which the release of sequestered calcium ion by sarcoplasmic reticulum into cytosol occurs via calcium release channels.
Identifier: GO:0014808
Parent terms: is a sarcoplasmic reticulum calcium ion transport; is a release of sequestered calcium ion into cytosol by endoplasmic reticulum
Aspect: biological process
Evidence codes: IBA biological aspect of ancestor

Genes annotated directly (3):
- trdn (triadin): involved in, IBA
- tmem38b (transmembrane protein 38B): involved in, IBA
- tmem38a (transmembrane protein 38A): involved in, IBA
